GO term: phenylalanine-tRNA ligase activity
Species: Mus musculus
Database: Gene Ontology annotations
Description: Catalysis of the reaction: ATP + L-phenylalanine + tRNA(Phe) = AMP + diphosphate + L-phenylalanyl-tRNA(Phe).
Identifier: GO:0004826
Synonyms: phenylalanyl-tRNA synthetase activity
Parent terms: is a aminoacyl-tRNA ligase activity
Aspect: molecular function
Evidence codes: IBA biological aspect of ancestor; IEA electronic annotation; ISO sequence orthology; ISS sequence or structural similarity

Genes annotated directly (4):
- Fars2 (phenylalanine-tRNA synthetase 2, mitochondrial): enables, IEA; ISS; IBA; ISO
- Farsa (phenylalanyl-tRNA synthetase, alpha subunit): enables, IEA; ISS; IBA; ISO
- Farsb (phenylalanyl-tRNA synthetase, beta subunit): contributes to, IBA | enables, IEA; ISS; ISO
- Lrrc47 (leucine rich repeat containing 47): enables, IEA
